Organism: Canis lupus familiaris
Source: Gene Ontology annotations
Aspect: biological process
Evidence codes: IBA biological aspect of ancestor; IEA electronic annotation; ISS sequence or structural similarity

Genes annotated directly (4):
- A0A8I3N6R7: involved in, IBA; IEA
- GDE1 (glycerophosphodiester phosphodiesterase 1): involved in, IBA; IEA
- CLN8 (CLN8 transmembrane ER and ERGIC protein): involved in, ISS; IBA; IEA
- PLB1 (phospholipase B1): involved in, IBA; IEA

Genes annotated directly: involved in, IEA (24):
ACP6, AGPAT4, ANGPTL3, GDPD3, LPCAT1, LPCAT2, PLA2G10, PLA2G12A, PLA2G12B, PLA2G1B, PLA2G2C, PLA2G2D, PLA2G2E, PLA2G2F, PLA2G3, PLA2G5, PLAAT4, PLPP1, PLPP4, PLPPR1, PLPPR2, PLPPR5, PROCA1, TAFAZZIN

Genes annotated directly: involved in, IEA; IBA (5):
- PLPP5
- PLPP2
- PLPPR3
- PLPP3
- PLPPR4

Further genes annotated to more specific terms (243):
FDPS, LIPH, PIGK, PLCB3, IP6K3, ETNK1, INPP5E, MTMR1, PIP4P1, HYCC2, CDS2, PGAP3, SMPDL3B, PLA2G6, SPTLC2, CERS4, PTEN, GPAM, PIGS, PLD6, PLCH1, NAPEPLD, MTMR7, SOCS6, PIGH,
DGKK, LCLAT1, HADHA, SMPD4, OSBP, PIGG, PIP4K2A, CDIPT, PNPLA8, LPGAT1, DGKE, PGAP2, PIGO, IMPA2, A0A8I3NLZ1, PIGN, PLA2G4F, ABHD16B, CHPT1, PIP4P2, MBOAT1, PGAP4, SYNJ2, PIGL, PTPMT1,
APOA2, ABHD4, OCRL, PIP5K1C, TAMM41, SMPD2, GNPAT, SOCS4, CHKA, SMPDL3A, PISD, DGKQ, GPAT2, PIK3C2G, PIGV, DOLK, PIGF, PLAAT1, UVRAG, MPPE1, FIG4, HYCC1, INPP5B, PIGM, MBOAT2,
ENPP2, PLA2G7, PIP5K1B, INPP4A, CLN3, MTMR12, PLBD1, PLCH2, PIGU, SYNJ1, PLA2G4A, PNPLA6, PLCG2, SOCS3, PIK3C3, PIGZ, PTDSS2, MBOAT7, SPHK2, BPNT1, PIK3C2B, PLPP6, SELENOI, PLA2G4E, PLD1,
PIK3R2, PLA2G4D, PIGP, FDFT1, SPTLC1, LPCAT4, AGPAT2, DGKA, PLAAT5, PLCG1, INPP5A, PIP4K2B, PIK3R1, SMPD1, PRDX6, CISH, A0A8I3N3D5, PGP, GDPD1, PIGB, PEMT, PIK3CB, PLCB2, IMPA1, PI4KB,
PLCL2, PLCB1, PI4K2B, INPP5K, GPAT3, IP6K1, ABHD12B, DPM2, SOCS2, ABHD16A, PMVK, DHRSX, SOCS5, FITM2, ABHD8, MTMR9, PIP4K2C, MTMR6, ABCA8, KDSR, TTC7B, BPNT2, AGPAT1, LOC100856339, LIPI,
LPCAT3, ITPKA, MVD, PLA2G15, PIK3CG, PNPLA7, INPPL1, PIP5K1A, PON1, PI4K2A, APOA4, PIKFYVE, GPCPD1, ITPKC, PLCL1, PLA2G4B, INPP5J, PLCB4, AGPAT5, TMEM150A, PGAP1, SMPD5, FITM1, PIGQ, SRD5A3,
PIK3C2A, PIK3CD, CWH43, PLD2, DPM1, PIK3R4, MTMR2, PIGC, ABHD6, PCYT1A, IDI1, ETNK2, ABHD12, VAC14, PIGW, SOCS7, SGMS2, MTMR3, INPP5D, ITPKB, MTMR11, ARV1, SMPD3, CERS1, PITPNC1,
PCYT1B, CEPT1, ATG14, EFR3B, PIP5KL1, DEGS1, THEM5, HMGCS1, ABHD5, PLCE1, ALOX15, PLAAT3, PIGX, MTMR4, ATM, INPP1, SGMS1, PIK3CA, ENPP7, INPP4B, NUS1, PTDSS1, PCYT2, DGKG, PGS1,
PLBD2, LOC487974, CDS1, INPP5F, MTM1, PI4KA, FLVCR1, MTMR10, CERS5, HDHD5, IP6K2, ABHD3, SACM1L, CHKB, APOA1, TTC7A, MVK, PNPLA3

GO term: phospholipid metabolic process
The chemical reactions and pathways involving phospholipids, any lipid containing phosphoric acid as a mono- or diester.
Identifier: GO:0006644
Synonyms: phospholipid metabolism
Parent terms: is a lipid metabolic process; is a organophosphate metabolic process
Child terms with annotated genes: glycerophospholipid metabolic process (216); sphinganine-1-phosphate metabolic process (1); sphingomyelin metabolic process (19); phospholipid biosynthetic process (155); phospholipid catabolic process (34); geranyl diphosphate metabolic process (1); geranylgeranyl diphosphate metabolic process (7); farnesyl diphosphate metabolic process (3); isopentenyl diphosphate metabolic process (5); dimethylallyl diphosphate metabolic process (2)
